Organism: Arabidopsis thaliana
Source: Gene Ontology annotations
Aspect: molecular function
Evidence codes: IBA biological aspect of ancestor

Genes annotated directly (1):
- AT1G01760 (denosine deaminases acting on tRNA): enables, IBA

GO term: double-stranded RNA adenosine deaminase activity
Catalysis of the reaction: adenosine + H2O = inosine + NH4+, in a double-stranded RNA molecule.
Identifier: GO:0003726
Parent terms: is a deaminase activity
